# sugar transmembrane transporter activity

Organism: Arabidopsis thaliana
Source: Gene Ontology annotations
Aspect: molecular function
Evidence codes: IBA biological aspect of ancestor; IDA direct assay; IEA electronic annotation; IMP mutant phenotype; ISS sequence or structural similarity

Enables the transfer of a sugar from one side of a membrane to the other. A sugar is any member of a class of sweet, water-soluble, crystallizable carbohydrates, which are the monosaccharides and smaller oligosaccharides.

Genes annotated directly (19):
- AtVEX1 (Nodulin MtN3 family protein): enables, IEA; IBA; ISS PMID:21107422
- ERD6 (Major facilitator superfamily protein): enables, IEA; ISS PMID:9545564
- SAG29 (senescence-associated gene 29): enables, IEA; IBA; ISS PMID:21107422
- SUC9 (sucrose-proton symporter 9): enables, IDA PMID:18359840
- SWEET1 (Nodulin MtN3 family protein): enables, IDA PMID:21107422; IEA; IBA
- SWEET10 (Nodulin MtN3 family protein): enables, IEA; IBA; ISS PMID:21107422
- SWEET11 (Nodulin MtN3 family protein): enables, IEA; IBA; ISS PMID:21107422
- SWEET12 (bidirectional sugar transporter SWEET12-like protein): enables, IEA; IBA; ISS PMID:21107422
- SWEET13 (Nodulin MtN3 family protein): enables, IEA; IBA; ISS PMID:21107422
- SWEET14 (Nodulin MtN3 family protein): enables, IEA; IBA; ISS PMID:21107422
- SWEET16 (Nodulin MtN3 family protein): enables, IMP PMID:24028846; IEA; IBA; ISS PMID:21107422
- SWEET17 (Nodulin MtN3 family protein): enables, IEA; IBA; ISS PMID:21107422
- SWEET2 (Nodulin MtN3 family protein): enables, IEA; IBA; ISS PMID:21107422
- SWEET3 (Nodulin MtN3 family protein): enables, IEA; IBA; ISS PMID:21107422
- SWEET4 (Nodulin MtN3 family protein): enables, IEA; IBA; ISS PMID:21107422
- SWEET6 (Nodulin MtN3 family protein): enables, IEA; IBA; ISS PMID:21107422
- SWEET7 (Nodulin MtN3 family protein): enables, IEA; IBA; ISS PMID:21107422
- SWEET8 (Nodulin MtN3 family protein): enables, IEA; IBA; ISS PMID:21107422
- SWEET9 (Nodulin MtN3 family protein): enables, IEA; IBA; ISS PMID:21107422

Genes annotated directly: enables, IEA (17):
AT1G08890 SFP2 AT3G05150 AT4G04760 AT5G18840 AT3G05165 SFP1 AT1G19450 AT3G05160 AT3G05400 ERDL6 AT2G48020 ESL1 AT1G54730 AT4G04750 AT1G08900 AT3G20460

Further genes annotated to more specific terms (24):
STP2, MSS1, STP11, AT1G34580, AT5G61520, STP4, AT3G19940, SGB1, STP14, AT1G34020, PMT5, STP7, AT5G17010, AT4G09810, VGT1, ANTR2, AT1G05030, STP9, STP12, STP6, AT1G67300, AT5G26250, AT5G59250, STP1

Identifier: GO:0051119
Parent terms: is a carbohydrate transmembrane transporter activity
Child terms with annotated genes: monosaccharide transmembrane transporter activity (27)
